PFOCR Pathway Figure Associations 2024
Organism: Homo sapiens
Source: Harmonizome
Sets of genes/proteins extracted from pathway figures in research publications using optical character recognition, updated for 2024

APAF1, BAD, BAX, BID (PMC10380946__F1; Involvement of Polyunsaturated Fatty Acids in Apoptosis Mechanisms and Their Implications in Cancer (Pathway Figure Optical Character Recognition, ))
DHFR, DHPS, FPGS (PMC2720607__F2; Principal enzymes and substrates of the folate pathway involved in formation of tetrahydrofolate (THF) and its utilisation in the thymidylate cycle (Pathway Figure Optical Character Recognition, ))
FGF1, GRB2, KDR, NGF, NRAS (PMC10778515__F6; The Rap1 signaling pathway (Pathway Figure Optical Character Recognition, ))
BMP4, DHH, IHH (PMC2630276__F7; Model for the role of Hedgehog in the recovery of the BMP4-dependent stress erythropoiesis pathway in the spleen (Pathway Figure Optical Character Recognition, ))
ACADM, ACADS, FAS, G6PD, GLS (PMC10377067__F7; Metabolic Profiles Point Out Metabolic Pathways Pivotal in Two Glioblastoma (GBM) Cell Lines, U251 and U-87MG (Pathway Figure Optical Character Recognition, ))
C5 (PMC2408857__F6; Signaling and bipolar cell reprogramming (Pathway Figure Optical Character Recognition, ))
ATM, ATR, MDM2 (PMC10740672__F10; Oncogenic signaling pathway plays a crucial role in tumor suppression in vivo (Pathway Figure Optical Character Recognition, ))
CBS, DHFR, MTHFR (PMC3218540__F2; Folate metabolic pathway (Pathway Figure Optical Character Recognition, ))
EGF, EGFR, FGF1, MTOR (PMC10376943__F4; FGF1 Protects MCF-7 Cells against Taltobulin through Both the MEKs/ERKs and PI3K/AKT Signaling Pathway (Pathway Figure Optical Character Recognition, ))
CDK4, CDK6, MTOR, SIRT1 (PMC10889199__F1; Endothelial cell senescence (Pathway Figure Optical Character Recognition, ))
AHR, ARNT, IFNGR1 (PMC10382538__F7; Schematic model of the anti-inflammatory effects of IL4I1 on LPS induced-ALI (Pathway Figure Optical Character Recognition, ))
AR, CDA, REST (PMC2940478__F3; Web-accessible GnRHR pathway navigator (Pathway Figure Optical Character Recognition, ))
C3, CD14, FCAR, IL6, MIF (PMC10390225__F2; Mononuclear phagocyte system in IgA nephropathy: pathogenesis and prognosis (Pathway Figure Optical Character Recognition, ))
ACE2, AIM2, CD14, GSDMD, TF (PMC10669528__F4; Process of GSDMD in the pathogenesis of systemic onfection (Pathway Figure Optical Character Recognition, ))
CTSK, NFATC1 (PMC10537735__F10; Modified Curcuminoid-Rich Extract Liposomal CRE-SDInhibits Osteoclastogenesis via the Canonical NFKB Signaling Pathway (Pathway Figure Optical Character Recognition, ))
ACHE, BDNF, MSC, NGF (PMC10443056__F1; Different interventions enhance nerve regeneration for the treatment of AD (Pathway Figure Optical Character Recognition, ))
CD4, MSC, PSG11 (PMC10873402__F4; Enrichment analysis for leading target genes (Pathway Figure Optical Character Recognition, ))
CGAS, IRF3, PARP12, STAT3, TBK1 (PMC10778705__F3; cGAS-STING antitumoral and protumoral mechanisms (Pathway Figure Optical Character Recognition, ))
AKT1, AKT2, AKT3, PIK3CA, PPARG, PTEN (PMC10948231__F2; PPARG and the PTEN-PI3K/AKT Signaling Axis May Cofunction in Promoting Chemosensitivity in Hypopharyngeal Squamous Cell Carcinoma (Pathway Figure Optical Character Recognition, ))
CHD6, CUL3, KEAP1, NES, RXRA (PMC11085255__F1; Molecular structure and signaling pathway activation mechanism of Nrf2 (Pathway Figure Optical Character Recognition, ))
HMGB1, NLRP3, SERPINC1, VDR (PMC10255599__F3; Anti-oxidant and anti-thrombotic activity of Vitamin D and Resveratrol in COVID-19 (Pathway Figure Optical Character Recognition, ))
CD4, MYD88, PDC, TLR2 (PMC2760836__F2; New concepts in herpes simplex virus vaccine development: notes from the battlefield (Pathway Figure Optical Character Recognition, ))
CDH1, CTNNB1, MYD88 (PMC3246074__F2; Vitamin A and immune regulation: Role of retinoic acid in gut-associated dendritic cell education, immune protection and tolerance (Pathway Figure Optical Character Recognition, ))
CTNNB1, PDK1, PTEN, RNF43 (PMC11311281__F4; PAR2-induced Beta-catenin stabilization and targets of RNF43 (Pathway Figure Optical Character Recognition, ))
BAX, BCL2, MTOR, PTEN (PMC10982379__F2; Ferroptosis by PI3K/Akt signaling pathway: a promising therapeutic axis in cancer (Pathway Figure Optical Character Recognition, ))
FAS, MMP1 (PMC10816282__F6; Transcription response to APS of the JNK/MAPK (A), JAK/STAT (B), Toll and Imd (C) signaling pathway genes in the control and GagrRNAi females and males (Pathway Figure Optical Character Recognition, ))
HIF1A, KRAS, MYC, MYCN (PMC10530558__F1; Illustration of Altered Glucose Dependency in Drug-Resistant Cancer Cells (Pathway Figure Optical Character Recognition, ))
NGF, SRC, TRPV1 (PMC1356334__F7; Alignment of sequences adjacent to Y200 for human TRPV1-4 (Pathway Figure Optical Character Recognition, ))
EGFR, GPER1, HBEGF, SRC (PMC3144530__F1; Schematic overview of proposed G protein-coupled oestrogen receptor 1 (GPER1) signalling (Pathway Figure Optical Character Recognition, ))
EGF, EGFR, HBEGF, SRC (PMC2601664__F1; Membrane-initiated Estrogen Signaling in Hypothalamic Neurons. (Pathway Figure Optical Character Recognition, ))
